Organism: Rattus norvegicus
Source: Rat Genome Database disease ontology annotations
Evidence codes: ISO sequence orthology

Genes annotated directly (18):
- Pon1 (paraoxonase 1): ISO from CTD PMID:17237730
- As3mt (arsenite methyltransferase): ISO from CTD PMID:26928318
- Cyp1a1 (cytochrome P450, family 1, subfamily a, polypeptide 1): ISO from CTD PMID:27592400
- H19 (H19 imprinted maternally expressed transcript): ISO from CTD PMID:31082282
- Dlx5 (distal-less homeobox 5): ISO from CTD PMID:31082282
- Hfe (homeostatic iron regulator): ISO from CTD PMID:20659343
- Cdkal1 (CDKAL1 threonylcarbamoyladenosine tRNA methylthiotransferase): ISO from CTD PMID:23202124
- Hmga2 (high mobility group AT-hook 2): ISO from CTD PMID:23202124
- Enpp2 (ectonucleotide pyrophosphatase/phosphodiesterase 2): ISO from CTD PMID:23866971
- Lcorl (ligand dependent nuclear receptor corepressor-like): ISO from CTD PMID:23202124
- Ndn (necdin, MAGE family member): ISO from CTD PMID:31082282
- Xrcc1 (X-ray repair cross complementing 1): ISO from CTD PMID:27592400
- Mbl2 (mannose binding lectin 2): ISO from CTD PMID:20923744
- Ahr (aryl hydrocarbon receptor): ISO from CTD PMID:27592400
- Adrb1 (adrenoceptor beta 1): ISO from CTD PMID:23202124
- Dhrs9 (dehydrogenase/reductase 9): ISO from CTD PMID:34200176
- Nfe2l2 (NFE2 like bZIP transcription factor 2): ISO from CTD PMID:39038764
- Adcy5 (adenylate cyclase 5): ISO from CTD PMID:23202124

Further genes annotated to more specific terms (11):
- Lipc (lipase C, hepatic type)
- Ctr9 (CTR9 component of Paf1/RNA polymerase II complex)
- Nf1 (neurofibromin 1)
- Dis3l2 (DIS3-like 3'-5' exoribonuclease 2)
- Nynrin (NYN domain and retroviral integrase containing)
- Trim28 (tripartite motif-containing 28)
- Igfbp3 (insulin-like growth factor binding protein 3)
- Hnf4a (hepatocyte nuclear factor 4, alpha)
- Rnf135 (ring finger protein 135)
- Dis3 (DIS3 exosome endoribonuclease and 3'-5' exoribonuclease)
- Igf1 (insulin-like growth factor 1)

Disease: Birth Weight
The mass or quantity of heaviness of an individual at BIRTH. It is expressed by units of pounds or kilograms.
Identifier: DOID:9003996
Synonyms: Birth Weights
Parent terms: is a Body Weight
Child terms with annotated genes: Fetal Macrosomia (11)
